# regulation of prostaglandin biosynthetic process

Organism: Homo sapiens
Source: miEAA, miRPathDB GO Biological process mature

microRNAs (4):
- hsa-miR-132-3p
- hsa-miR-199a-5p
- hsa-miR-200c-3p
- hsa-miR-204-5p
